neurofilament cytoskeleton
Danio rerio, Gene Ontology annotations

Intermediate filament cytoskeletal structure that is made up of neurofilaments. Neurofilaments are specialized intermediate filaments found in neurons.

Identifier: GO:0060053
Parent terms: is a intermediate filament cytoskeleton
Aspect: cellular component
Evidence codes: IBA biological aspect of ancestor

Genes annotated directly (1):
- synm (synemin, intermediate filament protein): is active in, IBA
